Disease: Pleomorphic carcinoma
Species: Homo sapiens
Database: DisGeNET, all sources
UMLS: C0334233
Class: Neoplastic Process

Score below 0.1, mostly text-mined (16):
- EGFR (epidermal growth factor receptor)
- CD274 (CD274 molecule)
- ALK (ALK receptor tyrosine kinase)
- KRAS (KRas proto-oncogene, GTPase)
- TP53 (tumor protein p53)
- ADRB2 (adrenoceptor beta 2)
- CYP1A1 (cytochrome P450 family 1 subfamily A member 1)
- HIF1A (hypoxia inducible factor 1 subunit alpha)
- HRAS (HRas proto-oncogene, GTPase)
- KIT (KIT proto-oncogene, receptor tyrosine kinase)
- KRT19 (keratin 19)
- PDGFRA (platelet derived growth factor receptor alpha)
- SLC3A2 (solute carrier family 3 member 2)
- ZEB1 (zinc finger E-box binding homeobox 1)
- SLC7A5 (solute carrier family 7 member 5)
- LAT (linker for activation of T cells)
